Organism: Homo sapiens
Source: ChEA3 tissue library, cervix
Content: genes co-expressed with the factor in samples of this tissue

Co-expressed genes (300):
TMEM154, IRAG2, FYB1, STK4, RAMAC, CGRRF1, ACER1, TRAT1, SYK, LILRA5, VNN2, STARD3NL, MNDA, EVI2B, CSF3R, CNPY1, GMFB, DNAAF11, ISLR2, ACP7, CXCR2P1, CIRSR, GPR65, OSTF1, CSF2RB,
IFNGR1, CKLF, CD14, GCA, MED4, FUT6, EEF1AKMT1, MMP25, DNAJB14, AMZ2P1, ELF1, PDCD10, ALOX5AP, KATNBL1, IL1R2, FASLG, CD300A, ARHGAP19-SLIT1, CXCR2, ZNF215, SKAP2, HLA-DOB, H3-3B, SELL, KLHL2,
FERMT3, APBB1IP, DUSP6, NAMPTP1, RPL21P44, RP11-119H12.1, SYTL3, STK17B, KCNJ15, AC005300.5, TMEM35B, CMTM2, CCR6, THEMIS2, NRG1, KLHL8, ITM2A, GNG10, AC110926.4, IL1RAP, LY75, ZNF772, ZNF43, ARPC3, APOBR,
ZFP30, LST1, BIN2, AC092569.2, HCLS1, SLAMF6, ZNF876P, DEFA1, DSE, RP11-128B16.5, SUMO1, ITGA10, PTPRC, FABP1, RP11-631M6.2, RP11-193E15.4, RP13-93L13.2, CNOT6L, SRGN, AC016712.1, ZNF429, FCER1A, DNAJC28, COMMD8, RP11-687F6.4,
CLEC2B, FRMD3, RP11-925D8.3, DNAH3, NCALD, ARHGDIB, RNF13, RP11-440K22.1, GMFG, HS3ST1, TTLL2, SH3BGRL3, CKLF-CMTM1, CASS4, PTPN22, PRAM1, CORO1A, FAM229B, MAEA, CTB-167G5.6, FGR, FPR1, TCERG1L, ARPC5, RGS10,
AL592183.1, CD96, MEFV, PSMD10P2, CCDC28A, SULT1C4, CFAP300, MTND4P30, CLEC7A, RGS2, DHRS7, IFNG, CFAP20DC, RPL23AP16, SCLT1, BLOC1S2, AC007906.1, KCNMB3, RP11-771F20.1, BMP2K, DHX29, GPR18, RALB, RAP1A, PARVG,
RUBCNL, OTUD1, NAMPT, RP11-157G21.2, PILRA, HSD17B11, LILRA6, SHROOM4, CD3D, PRRG3, NHSL2, LYPLAL1, TDP2, VPS29, ARHGAP25, KLRB1, SLC8A1, MRPS18C, RP11-445P17.5, RP11-120B7.1, ZNF626, TMEM167A, UBE2N, EAPP, LMBRD1,
YPEL5, KRT23, DNAL1, SVBP, G0S2, C1QTNF2, MYL12A, PRR29, QPCT, GPM6A, SIRPB1, SNAP23, RPL3P12, ST8SIA4, TXNDC9, OSM, HPGD, NRBF2, JKAMP, SIRPA, SIGLEC14, MMP12, APOOL, RP11-208P4.1, ABHD13,
RP11-1348G14.1, PHACTR1, DDX10P1, PTGS2, GPR171, ANP32D, RPSAP36, RPL9P18, RCHY1, MYD88, NCF4, DYNLT1, ZNF302, RESF1, ATP6V1G1, KRT8P25, RNASET2, CLDND1, ZNF724, MIOX, ANXA2P2, SLC19A4P, SHOC2, CLEC4A, OCLN,
FBXL5, PLBD1, RP11-297L17.6, LAMP2, IPO7P1, DHRS3, HRH2, THBD, ZNF396, EVI2A, TATDN1P1, CCR3, TMEM167B, CTD-2062A1.2, LAMTOR3, SORL1, IPCEF1, TRAC, RPL6P8, CYTIP, CHURC1, CPPED1, NMNAT1, ARSK, NIPSNAP3A,
CSTA, APOA2, NDST3, OR52K3P, MLANA, PRKAG2, DEFA3, SP140, HLA-DPB2, SDR16C6P, SVOP, KCNH7, ATP6V1D, LPAR6, FBXO6, ZMAT1, LILRB2, SIGLEC12, OR13I1P, TPM3P8, LCP1, SUSD3, DCDC1, PIK3R1, BCAP29,
ST20, TRIQK, THAP5P1, CYP3A43, C2orf80, TXK, P2RY13, ANAPC10, MAP3K7CL, GZMA, CD46P1, LITAF, KCNA1, LRRC77P, EIF3LP1, RP11-568J23.1, GIMAP7, CD53, ANKRD62, PPBP, EAF2, ARHGAP9, PROK2, GLRX, BCL11B

Transcription factor: FLI1 (Fli-1 proto-oncogene, ETS transcription factor)
